Gene set: lymphoid progenitor cell
Species: Danio rerio
Database: FishEnrichr library Phenotype GeneRIF
Set type: genes linked to the term through PubMed papers that mention both

Genes (11):
- ndrg1b (N-myc downstream regulated 1b)
- tp53 (tumor protein p53)
- fam49a
- cd79a (CD79a molecule, immunoglobulin-associated alpha)
- ak2 (adenylate kinase 2)
- gfi1b (growth factor independent 1B transcriptional repressor)
- gfi1aa (growth factor independent 1A transcription repressor a)
- ptenb (phosphatase and tensin homolog B)
- nlk2 (nemo-like kinase, type 2)
- lef1 (lymphoid enhancer binding factor 1)
- dpy30 (dpy-30 histone methyltransferase complex regulatory subunit)
